Organism: Homo sapiens
Source: miEAA, NPInter mature

microRNAs (13):
hsa-miR-10a-3p, hsa-miR-10b-3p, hsa-miR-26b-3p, hsa-miR-1257, hsa-miR-4279, hsa-miR-496, hsa-miR-642a-5p, hsa-miR-1297, hsa-miR-548o-3p, hsa-miR-26a-2-3p, hsa-miR-1323, hsa-miR-26a-1-3p, hsa-miR-580-3p

microRNA set: ZNF487
